GO term: cellular response to granulocyte macrophage colony-stimulating factor stimulus
Species: Bos taurus
Database: Gene Ontology annotations
Description: Any process that results in a change in state or activity of a cell (in terms of movement, secretion, enzyme production, gene expression, etc.) as a result of a granulocyte macrophage colony-stimulating factor stimulus.
Identifier: GO:0097011
Synonyms: cellular response to GM-CSF stimulus
Parent terms: is a cellular response to cytokine stimulus; is a response to granulocyte macrophage colony-stimulating factor
Aspect: biological process
Evidence codes: IEA electronic annotation; ISS sequence or structural similarity

Genes annotated directly (2):
- PDE2A (phosphodiesterase 2A): involved in, ISS
- ZFP36 (ZFP36 ring finger protein): involved in, IEA; ISS

Genes annotated directly: involved in, IEA (4):
- CD4 (CD4 molecule)
- CSF2 (colony stimulating factor 2)
- ETV3 (ETS variant transcription factor 3)
- ZFP36L2 (ZFP36 ring finger protein like 2)
